# LINC02436

Organism: Homo sapiens
Source: Enrichr library lncHUB lncRNA Co-Expression
Set type: genes whose expression correlates most with the named gene across public RNA-seq samples
Resource: https://amp.pharm.mssm.edu/lnchub/

Genes (100):
- ACSBG2 (acyl-CoA synthetase bubblegum family member 2)
- ACTL7A (actin like 7A)
- ACTL7B (actin like 7B)
- ACTL9 (actin like 9)
- ACTRT2 (actin related protein T2)
- ADAM30 (ADAM metallopeptidase domain 30)
- ANKRD7 (ankyrin repeat domain 7)
- BOD1L2 (biorientation of chromosomes in cell division 1 like 2)
- BOLL (boule RNA binding protein)
- BPIFA3 (BPI fold containing family A member 3)
- C10orf53 (chromosome 10 open reading frame 53)
- C10orf62 (chromosome 10 open reading frame 62)
- C16orf78 (chromosome 16 open reading frame 78)
- C16orf82 (chromosome 16 open reading frame 82)
- C20orf173 (chromosome 20 open reading frame 173)
- C5orf47 (chromosome 5 open reading frame 47)
- CAPZA3 (capping actin protein of muscle Z-line subunit alpha 3)
- CASR (calcium sensing receptor)
- CBLL2 (Cbl proto-oncogene like 2)
- CCDC42 (coiled-coil domain containing 42)
- CCDC70 (coiled-coil domain containing 70)
- CCT8L2 (chaperonin containing TCP1 subunit 8 like 2)
- CETN1 (centrin 1)
- CIMIP4 (ciliary microtubule inner protein 4)
- CLCNKA (chloride voltage-gated channel Ka)
- CLDN19 (claudin 19)
- CMTM2 (CKLF like MARVEL transmembrane domain containing 2)
- CYLC2 (cylicin 2)
- EGF (epidermal growth factor)
- ESRRB (estrogen related receptor beta)
- FAM24A (family with sequence similarity 24 member A)
- FAM47B (family with sequence similarity 47 member B)
- FSCB (fibrous sheath CABYR binding protein)
- GARIN3 (golgi associated RAB2 interactor family member 3)
- GK2 (glycerol kinase 2)
- GSTT4 (glutathione S-transferase theta 4)
- H1-7 (H1.7 linker histone)
- HMGB4 (high mobility group box 4)
- IQCF2 (IQ motif containing F2)
- IQCF3 (IQ motif containing F3)
- IRGC (immunity related GTPase cinema)
- KIF2B (kinesin family member 2B)
- LELP1 (late cornified envelope like proline rich 1)
- LRTM3 (leucine rich repeat transmembrane protein 3)
- MGAT4D (MGAT4 family member D)
- ODF1 (outer dense fiber of sperm tails 1)
- OOSP2 (oocyte secreted protein 2)
- OR10G3 (olfactory receptor family 10 subfamily G member 3)
- OR10W1 (olfactory receptor family 10 subfamily W member 1)
- OR12D3 (olfactory receptor family 12 subfamily D member 3)
- OR1A1 (olfactory receptor family 1 subfamily A member 1)
- OR2B3 (olfactory receptor family 2 subfamily B member 3)
- OR4K5 (olfactory receptor family 4 subfamily K member 5)
- OR51V1 (olfactory receptor family 51 subfamily V member 1)
- OR6C65 (olfactory receptor family 6 subfamily C member 65)
- OR6C75 (olfactory receptor family 6 subfamily C member 75)
- OR6S1 (olfactory receptor family 6 subfamily S member 1)
- OR6Y1 (olfactory receptor family 6 subfamily Y member 1)
- OR9Q1 (olfactory receptor family 9 subfamily Q member 1)
- P3R3URF (PIK3R3 upstream open reading frame)
- PAPOLB (poly(A) polymerase beta)
- PDHA2 (pyruvate dehydrogenase E1 subunit alpha 2)
- PGK2 (phosphoglycerate kinase 2)
- PHF7 (PHD finger protein 7)
- POM121L12 (POM121 transmembrane nucleoporin like 12)
- PPP3R2 (protein phosphatase 3 regulatory subunit B, beta)
- PRAMEF18 (PRAME family member 18)
- PRM1 (protamine 1)
- PRM2 (protamine 2)
- PRM3 (protamine 3)
- PRR30 (proline rich 30)
- SCP2D1 (SCP2 sterol binding domain containing 1)
- SEPTIN12 (septin 12)
- SLC12A1 (solute carrier family 12 member 1)
- SLC36A3 (solute carrier family 36 member 3)
- SLC60A1 (solute carrier family 60 member 1)
- SPATA3 (spermatogenesis associated 3)
- SPEM1 (spermatid maturation 1)
- SPEM2 (SPEM family member 2)
- SPPL2C (signal peptide peptidase like 2C)
- SSMEM1 (serine rich single-pass membrane protein 1)
- SUN5 (Sad1 and UNC84 domain containing 5)
- TERB1 (telomere repeat binding bouquet formation protein 1)
- TEX38 (testis expressed 38)
- TEX44 (testis expressed 44)
- TEX50 (testis expressed 50)
- TEX51 (testis expressed 51)
- TKTL2 (transketolase like 2)
- TMCO5A (transmembrane and coiled-coil domains 5A)
- TMEM72 (transmembrane protein 72)
- TMPRSS12 (transmembrane serine protease 12)
- TNP2 (transition protein 2)
- TPD52L3 (TPD52 like 3)
- TSSK1B (testis specific serine kinase 1B)
- UBQLN3 (ubiquilin 3)
- UMOD (uromodulin)
- ZCCHC13 (zinc finger CCHC-type containing 13)
- ZIM3 (zinc finger imprinted 3)
- ZNRF4 (zinc and ring finger 4)
- ZPBP (zona pellucida binding protein)
